# cystic hygroma

Organism: Homo sapiens
Source: Harmonizome dataset HPO Gene-Disease Associations
Set type: phenotype
Association: gene-phenotype associations by mapping disease genes to disease phenotypes
Measurement: association by data aggregation

Genes (21):
- A2ML1 (alpha-2-macroglobulin like 1)
- ATN1 (atrophin 1)
- BRAF (B-Raf proto-oncogene, serine/threonine kinase)
- COL2A1 (collagen type II alpha 1 chain)
- WDR35 (WD repeat domain 35)
- TRIP11 (thyroid hormone receptor interactor 11)
- RIT1 (Ras like without CAAX 1)
- ESCO2 (establishment of sister chromatid cohesion N-acetyltransferase 2)
- LBR (lamin B receptor)
- KRAS (KRas proto-oncogene, GTPase)
- PTPN11 (protein tyrosine phosphatase non-receptor type 11)
- KAT6B (lysine acetyltransferase 6B)
- RAF1 (Raf-1 proto-oncogene, serine/threonine kinase)
- SLC26A2 (solute carrier family 26 member 2)
- SOS1 (SOS Ras/Rac guanine nucleotide exchange factor 1)
- CHRND (cholinergic receptor nicotinic delta subunit)
- NRAS (NRAS proto-oncogene, GTPase)
- CHRNG (cholinergic receptor nicotinic gamma subunit)
- DOK7 (docking protein 7)
- RAPSN (receptor associated protein of the synapse)
- CHRNA1 (cholinergic receptor nicotinic alpha 1 subunit)

Link: http://compbio.charite.de/hpoweb/showterm?id=HP:0000476
